# Regulation of Cardiac Hypertrophy by miR-208

Organism: Mus musculus
Source: miEAA, miRPathDB WikiPathways mature

microRNAs (7):
mmu-miR-16-1-3p, mmu-miR-672-3p, mmu-miR-1298-5p, mmu-miR-8118, mmu-miR-124-5p, mmu-miR-503-3p, mmu-miR-7212-3p
